GO0007530 sex determination
Homo sapiens, miEAA, miRWalk GO mature

microRNAs (12):
- hsa-miR-148b-3p
- hsa-miR-212-3p
- hsa-miR-21-5p
- hsa-miR-335-5p
- hsa-miR-16-5p
- hsa-miR-590-3p
- hsa-miR-181a-5p
- hsa-miR-15a-5p
- hsa-miR-103a-3p
- hsa-miR-215-5p
- hsa-miR-26b-5p
- hsa-miR-192-5p
